GO term: coenzyme A metabolic process
Species: Candida parapsilosis CDC317
Database: Gene Ontology annotations
Description: The chemical reactions and pathways involving coenzyme A, 3'-phosphoadenosine-(5')diphospho(4')pantatheine, an acyl carrier in many acylation and acyl-transfer reactions in which the intermediate is a thiol ester.
Identifier: GO:0015936
Synonyms: CoA metabolism; coenzyme A metabolism
Parent terms: is a nucleoside phosphate metabolic process; is a sulfur compound metabolic process; is a purine-containing compound metabolic process
Aspect: biological process
Evidence codes: IEA electronic annotation

Genes annotated directly (1):
- HMG1 (hydroxymethylglutaryl-CoA reductase (NADPH)): acts upstream of or within, IEA
